# hydroxyacid-oxoacid transhydrogenase activity

Organism: Rattus norvegicus
Source: Gene Ontology annotations
Aspect: molecular function
Evidence codes: IEA electronic annotation; ISO sequence orthology; ISS sequence or structural similarity

Catalysis of the reaction: (S)-3-hydroxybutanoate + 2-oxoglutarate = acetoacetate + (R)-2-hydroxyglutarate.

Genes annotated directly (1):
- Adhfe1 (alcohol dehydrogenase, iron containing, 1): enables, IEA; ISS; ISO

Identifier: GO:0047988
Parent terms: is a oxidoreductase activity, acting on CH-OH group of donors
